# DS 7423

Organism: Homo sapiens
Source: Enrichr library DGIdb Drug Targets 2024
Set type: protein targets of a drug or compound
Resource: https://dgidb.org/

Genes (11):
- MTOR (mechanistic target of rapamycin kinase)
- PIK3CA (phosphatidylinositol-4,5-bisphosphate 3-kinase catalytic subunit alpha)
- PIK3CB (phosphatidylinositol-4,5-bisphosphate 3-kinase catalytic subunit beta)
- PIK3CD (phosphatidylinositol-4,5-bisphosphate 3-kinase catalytic subunit delta)
- PIK3CG (phosphatidylinositol-4,5-bisphosphate 3-kinase catalytic subunit gamma)
- PIK3R1 (phosphoinositide-3-kinase regulatory subunit 1)
- PIK3R2 (phosphoinositide-3-kinase regulatory subunit 2)
- PIK3R3 (phosphoinositide-3-kinase regulatory subunit 3)
- PIK3R5 (phosphoinositide-3-kinase regulatory subunit 5)
- PTEN (phosphatase and tensin homolog)
- TP53 (tumor protein p53)
